Gene set: MAP3K2 human kinase ARCHS4 coexpression
Species: Homo sapiens
Database: Enrichr library ARCHS4 Kinases Coexp
Set type: genes whose expression correlates most with the named gene across public RNA-seq samples
Resource: http://amp.pharm.mssm.edu/archs4

Genes (299):
IL7R, CD300LB, IL6R, ZZEF1, PPTC7, APAF1, PIK3CA, OGT, IRAK3, CYTIP, UBR2, RNF149, EXOC8, PTBP3, GPCPD1, TEP1, SMG1P2, N4BP2L2, CD302, ZC3H11A, TMEM154, SLC6A6, PARP8, ADGRE2, DOCK2,
LYST, SP100, RPS6KA3, MYCBP2, CTBS, CLEC12A, LYN, CEP350, CSGALNACT2, CREBRF, FYB1, OGFRL1, XRN1, DMXL2, CCR1, IGF2R, DOCK11, SAMD9, JAK1, ADGRE3, CMTM6, HAPSTR1, VPS13D, ZCCHC2, RP11-47G11.2,
CDKN1B, CFLAR, JAK2, SNRK, USP34, VCPIP1, AGO4, TREML4, NFAT5, CR1, TNFRSF10C, ARHGAP25, LYZ, VNN2, N4BP1, SUCO, FBXL5, MAP3K3, ROCK1, ADGRE4P, LRRK2, DOCK8, AQP9, CLEC4E, MEGF9,
CTD-2207O23.3, ARHGAP26, CASP8, LNPEP, TUT7, PPM1A, AOAH, JMJD1C, MEFV, MED13, TLR4, KLF3, TET2, GPRIN3, AKAP13, AHNAK, SETX, RP11-925D8.3, UTRN, MAP3K1, NOTCH2NLA, RANBP2, NCOA2, STEAP4, PICALM,
ATM, SNX18, TRANK1, DOCK10, RESF1, CD300E, TAOK1, RP1-229K20.5, MGAM, APOL6, RELL1, GCA, CYLD, BACH1, KDM7A, ATP2B1, VPS13C, CSF2RB, FAM13B, TMX4, EMB, LCP1, MBNL1, SPATA20P1, PPP1R12A,
AFTPH, PTPRC, CCR3, GBP2, ACSL1, HERC1, MTND5P32, LCP2, BCL6, CYBB, PELI1, PCMTD1, PREX1, CLEC4D, EVI2B, PIK3R5, BOD1L1, CYB5R4, OSBPL8, RICTOR, ITGAX, PLEKHA2, EIF4E3, IL17RA, TLR8,
GK, NLRC4, ANKRD13A, TLR6, ARAP2, NIPBL, SSH2, DDX60L, MARF1, TLR2, TGOLN2, STXBP5, NIFKP3, TCP11L2, RASSF5, LIPN, NIBAN1, SYK, MARCKSL1P1, HCLS1, FOSL2, JAML, PTEN, NCKAP1L, SIGLEC9,
STARD5, THEMIS2, ALPK1, STK17B, KMT2C, FCGR3B, MED13L, STK4, TRAPPC10, DDX17, LPGAT1, PIKFYVE, ELK4, PLXNC1, WDFY3, RBBP8P1, UHMK1, ARHGAP30, SLC12A6, CFP, PIK3AP1, USP15, SLK, DOCK5, NCF2,
MNDA, DDX3X, SIRPB2, FPR2, KAT6A, NAIP, AGFG1, P2RY13, BIRC6, DPYD, LRRC37A15P, HSD17B11, FGL2, MCL1, WASHC4, SOS2, PCNX1, C5AR1, NAP1L4P1, PTPRJ, NUFIP2, CLEC7A, AGTPBP1, NR3C1, RP11-272L13.4,
GNA13, TXNIP, ITSN2, EVI2A, CHD1, NHSL2, MANBA, ERBIN, NCOA4, WDR26, RASSF2, RGS2, RIPOR2, ALOX5, IGSF6, TREM1, MPEG1, PLBD1, FKBP15, SMG1, ATP11B, HECA, SMCHD1, MAPK14, RNF169,
DMXL1, LRRFIP1, FAM120A, DYRK1A, PKN2, PARP14, WIPF1, PCF11, MCTP2, CTSS, TRIP12, CPPED1, RBL2, VPS13B, AC013264.1, ACAP2, FCGR2C, SAMHD1, SH3BP2, USP32, IQGAP1, ATXN7, IFNGR1, AHR, GVINP1,
ZNF267, SPG11, CD46, SP3, PIK3CG, MXD1, AC096921.2, SPOPL, DICER1, BLTP1, GOLGA5P1, NAMPT, TMEM167B, TRIM38, AP000769.1, DENND3, RASSF3, SORL1, NOD2, CHST15, IPMK, ITGA4, PTPRE, ANKRD44
